response to lead ion
Macaca mulatta, Gene Ontology annotations

Any process that results in a change in state or activity of a cell or an organism (in terms of movement, secretion, enzyme production, gene expression, etc.) as a result of a lead ion stimulus.

Identifier: GO:0010288
Parent terms: is a response to metal ion
Aspect: biological process
Evidence codes: IEA electronic annotation

Genes annotated directly (1):
- SLC34A1 (solute carrier family 34 member 1): involved in, IEA
